Organism: Homo sapiens
Source: Enrichr library Rummagene signatures
Set type: gene sets mined from supplementary tables of open-access papers
Resource: https://rummagene.com/

Labelled down (23):
AOC2 BPIFB6 CCDC60 DUSP29 EPHA1 FGFR2 GLIS3 KCNJ13 KDF1 MAP3K13 MIOX NEUROD2 RAI2 RBP4 RGMA ROR2 RTL9 SLC22A15 SPDEF SPTBN4 VAV3 WNT6 XRRA1

Gene set: PMC6726696-CAS-110-2960-s009.docx-0-down-regulated N 64
Study: PMC6726696
